# Mlph

Organism: Mus musculus
Source: miEAA, miRTarBase mature

microRNAs (4):
- mmu-miR-1298-5p
- mmu-miR-3057-3p
- mmu-miR-3059-5p
- mmu-miR-664-3p
